Organism: Homo sapiens
Source: miEAA, NPInter mature

microRNAs (16):
hsa-miR-1306-3p, hsa-miR-132-3p, hsa-miR-139-3p, hsa-miR-15b-5p, hsa-miR-16-1-3p, hsa-miR-193b-3p, hsa-miR-195-3p, hsa-miR-212-5p, hsa-miR-214-5p, hsa-miR-22-3p, hsa-miR-296-3p, hsa-miR-328-3p, hsa-miR-384, hsa-miR-424-5p, hsa-miR-497-3p, hsa-miR-668-3p

microRNA set: DMPK
